Transcription factor: PA2G4 (proliferation-associated 2G4)
Species: Homo sapiens
Database: DoRothEA, low-confidence levels D and E
Confidence scale: A (highest, curated) to E (lowest, predicted from motifs or co-expression)

Confidence D, negative mode of regulation (2):
- E2F1 (E2F transcription factor 1)
- KLK3 (kallikrein related peptidase 3)

Confidence D, positive mode of regulation (2):
AGR2 AR
